Organism: Mus musculus
Source: DIANA-TarBase v9

Targets supported by HITS-CLIP (8):
- Adnp (activity-dependent neuroprotective protein)
- Arhgap18 (Rho GTPase activating protein 18)
- Gigyf1 (GRB10 interacting GYF protein 1)
- Gm20716 (predicted gene 20716)
- Nfkb1 (nuclear factor of kappa light polypeptide gene enhancer in B cells 1, p105)
- Nup50 (nucleoporin 50)
- Pde7a (phosphodiesterase 7A)
- Ywhag (tyrosine 3-monooxygenase/tryptophan 5-monooxygenase activation protein, gamma polypeptide)

microRNA: mmu-miR-344d-3-5p
